Organism: Drosophila melanogaster
Source: FlyEnrichr library GO Biological Process 2018
Set type: genes annotated to a Gene Ontology biological process

Genes (18):
- armi (armitage)
- Cbp80 (cap binding protein 80)
- CG32533 (uncharacterized protein)
- CG3857 (uncharacterized protein)
- CG6729 (uncharacterized protein)
- CG7907 (uncharacterized protein)
- nompA (no mechanoreceptor potential A)
- nonC (no-on-and-no-off transient C)
- pcm (pacman)
- Pym (Partner of Y14 and Mago)
- Smg5 (Smg5 nonsense mediated mRNA decay factor)
- Smg6 (Smg6)
- sqd (squid)
- tst (twister)
- tsu (tsunagi)
- Upf1 (Upf1 RNA helicase)
- Upf2 (Upf2)
- Upf3 (Upf3)

Gene list: nuclear-transcribed mRNA catabolic process, nonsense-mediated decay (GO:0000184)
